Organism: Mus musculus
Source: miEAA, miRPathDB GO Biological process mature

microRNAs (2):
- mmu-miR-1948-3p
- mmu-miR-2861

microRNA set: positive regulation of protein modification process
